bone resorption
Xenopus tropicalis, Gene Ontology annotations

The process in which specialized cells known as osteoclasts degrade the organic and inorganic portions of bone, and endocytose and transport the degradation products.

Identifier: GO:0045453
Parent terms: is a tissue homeostasis; part of bone remodeling
Aspect: biological process
Evidence codes: IBA biological aspect of ancestor

Genes annotated directly (1):
- acp5 (acid phosphatase 5, tartrate resistant): involved in, IBA
